TRAPPII protein complex
Homo sapiens, Harmonizome dataset GO Cellular Component Annotations 2023

A complex that mediates intra-Golgi traffic, Golgi exit, endosome-to-Golgi traffic, and the trafficking of autophagy proteins from Golgi to the pre-autophagosomal structure. Binds to a component of the COPI coat. In yeast it includes the following subunits: Bet3 (as homodimer), Bet5, Tca17, Trs20, Trs23, Trs31, Trs33, Trs65, Tr120, Tr130. The whole complex is thought to dimerize with itself. (Gene Ontology, GO_1990071)

Link: http://amigo.geneontology.org/amigo/term/GO:1990071
Set type: cellular component
Association: gene-cellular component associations from curated gene annotations
Measurement: association by literature curation

Genes (12):
TRAPPC5, TRAPPC2B, TRAPPC1, TRAPPC3, TRAPPC2, TRAPPC9, TRAPPC6B, TRAPPC14, TRAPPC13, TRAPPC4, TRAPPC2L, TRAPPC10
